# split hand-foot malformation 4

Organism: Xenopus laevis
Source: Alliance of Genome Resources disease annotations
Evidence codes: IEA electronic annotation

A split-hand/foot malformation that has material basis in heterozygous mutation in the TP63 gene on chromosome 3q28.

Associated genes (2):
- tp63.L (tumor protein p63 L homeolog): implicated via orthology, IEA based on TP63 (Hsa)
- tp63.S (tumor protein p63 S homeolog): implicated via orthology, IEA based on TP63 (Hsa)

Identifier: DOID:0090023
Synonyms: SHFM4
Parent terms: is a autosomal dominant disease; is a split hand-foot malformation
